# vesicle coating (GO:0006901)

Organism: Mus musculus
Source: miEAA, GO Annotations indirect mature

microRNAs (21):
mmu-miR-1941-3p mmu-miR-1933-3p mmu-miR-3084-3p mmu-miR-7a-5p mmu-miR-590-3p mmu-miR-362-3p mmu-miR-1927 mmu-miR-5135 mmu-miR-3110-5p mmu-miR-7b-5p mmu-miR-329-3p mmu-miR-223-3p mmu-miR-218-5p mmu-miR-1956 mmu-miR-3103-3p mmu-miR-19b-3p mmu-miR-665-3p mmu-miR-1247-5p mmu-miR-340-3p mmu-miR-331-3p mmu-miR-24-3p
